Organism: Rattus norvegicus
Source: miEAA, GO Annotations indirect mature

microRNAs (3):
rno-miR-124-3p, rno-miR-145-5p, rno-miR-29b-3p

microRNA set: cell projection organization (GO:0030030)
